GO term: regulation of cell-cell adhesion mediated by integrin
Species: Xenopus tropicalis
Database: Gene Ontology annotations
Description: Any process that modulates the frequency, rate, or extent of cell-cell adhesion mediated by integrin.
Identifier: GO:0033632
Synonyms: regulation of cell-cell adhesion mediated by integrin complex
Parent terms: is a regulation of cell-cell adhesion; is a regulation of cell adhesion mediated by integrin
Regulates: regulates cell-cell adhesion mediated by integrin
Child terms with annotated genes: positive regulation of cell-cell adhesion mediated by integrin (1)
Aspect: biological process
Evidence codes: IBA biological aspect of ancestor

Genes annotated directly (1):
- fermt3 (FERM domain containing kindlin 3): involved in, IBA

Further genes annotated to more specific terms (1):
- podxl (podocalyxin like)
